# cerebellar disease

Organism: Saccharomyces cerevisiae S288C
Source: Alliance of Genome Resources disease annotations
Evidence codes: IEA electronic annotation

A brain disease that is characterized by damage to brain substance located in cerebellum; has symptom ataxia, has symptom dysarthria, and has symptom cerebellar cognitive affective syndrome.

Associated genes (2):
- GAA1 (GPI-anchor transamidase subunit GAA1): implicated via orthology, IEA based on GPAA1 (Hsa)
- GPI8 (GPI-anchor transamidase): implicated via orthology, IEA based on PIGK (Hsa)

Further genes annotated to more specific terms (110):
ATM1, BUD32, YFH1, YDR341C, MRE11, ATG5, MSR1, DRN1, SEN1, NUP133, RRP43, RET1, MDM1, MIP1, CYM1, GFA1, SEC5, SIL1, EFT2, COQ8, CGI121, ALA1, CLP1, ACO1, APS1,
AMD1, ELO2, YTA12, PCC1, EFT1, DML1, SNC1, PMC1, PKC1, POL30, TDP1, PUF3, SEN34, AFG3, COQ4, STT4, VPS53, SPT15, RRP40, HNT3, CSL4, TSA2, EMC1, CDC55, ATG7,
TOP1, OXR1, ELO3, TUB1, MSM1, SSA3, TUB3, DRS2, ATP6, TUB2, LSM7, HDA1, TEL1, SUA5, VPS13, DAL1, THG1, SEN2, TSA1, DID2, MEC1, KRS1, PHO12, CDC40, PHO11,
PHO3, RRP45, PAM18, KAE1, VPS30, NOP56, NUP84, TPP1, CCH1, SGF73, ENV9, BRF1, SSA4, DIA3, CAB4, YMR085W, IST2, TAH1, YJL070C, SEN54, PHO5, SSA1, PBP1, CEX1, RFC1,
YMR084W, MAS2, VPS41, NTE1, SSA2, SEC4, PHO85, CTR86, MDJ2, TRM82

Identifier: DOID:2786
Synonyms: cerebellar diseases; Cerebellar Disorder; cerebellar disorders; Cerebellar Dysfunction; Cerebellar Dysfunctions; Cerebellar Syndrome
Parent terms: is a brain disease
Child terms with annotated genes: pontocerebellar hypoplasia (21); cerebellar hypoplasia (4); leukodystrophy and cerebellar atrophy (1); Dandy-Walker syndrome (2); primary cerebellar degeneration (82)
